# HLH domain binding

Organism: Homo sapiens
Source: Gene Ontology annotations
Aspect: molecular function
Evidence codes: IEA electronic annotation; IPI physical interaction

Binding to a Helix Loop Helix domain, a domain of 40-50 residues that occurs in specific DNA-binding proteins that act as transcription factors. The domain is formed of two amphipathic helices joined by a variable length linker region that can form a loop and it mediates protein dimerization.

Genes annotated directly (4):
- UBE2I (ubiquitin conjugating enzyme E2 I): enables, IEA
- SIRT1 (sirtuin 1): enables, IPI with HES1 PMID:12535671
- HES1 (hes family bHLH transcription factor 1): enables, IEA
- PKD2 (polycystin 2, transient receptor potential cation channel): enables, IPI with ID2 PMID:16311606

Identifier: GO:0043398
Parent terms: is a protein domain specific binding
